# FKRP-related limb-girdle muscular dystrophy R9

Organism: Homo sapiens
Source: Orphanet rare diseases and associated genes

A form of autosomal recessive limb-girdle muscular dystrophy that presents a highly variable age of onset and phenotypic spectrum typically characterized by slowly progressive proximal weakness of the pelvic and shoulder girdle musculature (predominantly affecting the lower limbs), frequently associated with waddling gait, scapular winging, calf and tongue hypertrophy, exercise-induced myalgia, abdominal muscle weakness, cardiomyopathy, respiratory muscle involvement, and myoglobinuria and/or elevated creatine kinase serum levels.

Associated genes (1):
- FKRP (fukutin related protein): disease-causing germline mutation(s), PMID:20301582

Identifier: ORPHA:34515
Parent terms: is a Disorder of O-mannosylglycan synthesis; is a Congenital disorder of glycosylation with neurological involvement; is a Autosomal recessive limb-girdle muscular dystrophy; is a Qualitative or quantitative defects of FKRP
